Organism: Homo sapiens
Source: ChEA3 tissue library, liver
Content: genes co-expressed with the factor in samples of this tissue

Co-expressed genes (300):
SYT3, APOE, ZDHHC14, OLFM2, PRAMEF15, MAMDC4, GSDMD, SYT7, HMCN2, GMCL2, PKLR, MOGAT3, HCN3, PRAMEF33, WI2-2118C23.2, RP11-350E12.4, TMEM150B, LIPF, MYH14, EPHX1, ACTL6B, GCK, EPHA1, PGA3, CYP2AB1P,
ERICH5, CHST13, FN3K, PRAMEF11, BICDL1, CDHR5, PARP10, KHDC1L, SLC22A7, GPAA1, PITPNM2, CTSZ, BPIFA1, RP11-347C18.4, PNKD, HNF4A, OR52M2P, LRP3, DSCR4, PPP6R2, GRINA, PRAMEF5, FRMPD1, CYP2D6, CCHCR1,
OR56A3, SLC25A10, SLC38A3, MAP3K11, TPRX2, CRY2, ARPIN, SACK1H, CTD-2353N24.1, SLFNL1, GLMP, LMF2, TMUB1, APOC1, DPM3, AKT2, NRBP2, EGLN2, TTBK1, F2, SLC19A1, F7, CT47A10, CT47A2, CT47A3,
CT47A4, CT47A5, CT47A8, CT47A9, PAQR9, NECAB3, FAM222A, CLDN14, VEGFB, RPS26, ZNF444, KLHL22, LL0YNC03-29C1.1, VTN, IL11RA, RP11-390F10.3, NKX2-2, GOLGA2P5, OR1F1, SSX2, PPIL2, CLN6, MARK4, PLEKHA6, CLDN15,
PRAMEF25, TOP1MT, CEBPA, RING1, POLR2L, PRAMEF27, NAPRT, OR52Q1P, PUF60, SLC29A1, CCER2, MAPK8IP2, ZNF402P, ARHGEF10L, SERPIND1, FBXO17, COL18A1, CTSD, ELK2BP, AC007064.22, TSNARE1, TMEM176A, SSU72L3, AC009263.2, FAM8A6P,
SOD1, TSPY13P, RBCK1, CYP4F22, APBB3, ENHO, RNF207, TRIM26, BID, SLC25A22, MYO18B, RARRES2, DNAH1, ZNF784, SCGN, SHARPIN, ACP5, ACAD10, RP11-402P6.12, RPS28, COX8A, PXMP4, SSU72L4, GPR137, SMO,
AL050303.12, CALML6, CTD-2192J16.22, CTD-2526L21.3, GPR158, MPND, NKX6-3, ZNF672, OR51Q1, ZBTB7B, REPIN1, AC024082.3, CCL26, FTHL17, RNPEPL1, RHBDD3, OXER1, SLC38A10, APH1A, RP11-28B23.1, CROCC, UBD, COL5A3, SLC6A1, C19orf12,
LIMS2, LYSMD1, C2, RP11-76N22.1, RP13-16H11.9, TTC31, USP24P1, POU3F4, SLC25A44, SCRIB, KIF25, ZNF735, HNRNPH1P1, ABHD8, GJB1, OR2I1, TNFRSF14, PLVAP, SFTPC, CT45A8, NLRP6, RP11-335M9.1, CT47A12, KLF15, IGSF8,
ABCB8, PFKL, PRAMEF10, FASN, CCNP, COMMD4, PGA4, OGFR, ABCD1, HSPB1, POLM, ALG12, IMPDH1P6, NECAB2, GALK1, OR51I2, OR1X5P, SCAF4, IRF2BP1, SULT1C2, TOLLIP, ZMIZ2, TIGD5, ZC3H3, CLPTM1,
FP325331.1, CTD-2293H3.3, MGRN1, LTBP3, NDUFB7, TMPRSS6, UCKL1, NIT1, RP11-326C3.4, ZNF517, RP11-348A7.1, MPZ, UBA7, GPS1, RTN4R, FBLN7, PLA2G4C, PLA2G6, ACSM1, FHIP1B, PRDM9, ZFTRAF1, RHO, NR2F6, ZNF512B,
MNS1, RP11-514P8.6, RNF208, CSTA, DDRGK1, SLC26A1, SLC5A9, MAFB, SPATC1, FAM3A, CTD-2269E23.3, AC024082.4, ZNF219, MESP2, RP11-467M13.3, ASLP1, TM7SF2, SLC17A4, RTN4RL2, TAPBPL, TUT1, STAP2, PCED1A, OPLAH, RP11-108N13.1,
GALT, KLHL34, TAPBP, BRAT1, OR51I1, DMRTB1, SUSD4, OR56A5, ZNF76, RDH8, RP11-739N20.3, AGPAT3, RP11-510N19.2, NFKBIL1, RENBP, FGGY, RP11-126O22.2, COX6A1, SERPINF1, CGNL1, AC115115.4, SLC12A9, THEM6, COL27A1, ZNF696

Transcription factor: FOXN4 (forkhead box N4)
